Organism: Drosophila melanogaster
Source: GTRD 18.06
Method: at least one ChIP-seq meta-cluster of the factor in the promoter, -1000 to +100 bp from the transcription start site

Bound genes (149):
- Adk2 (Adenosine kinase 2)
- snoRNA:Me28S-A774b (ncRNA)
- Alg9 (ALG9, alpha-1,2-mannosyltransferase)
- mir-4985 (mir-4985 stem loop)
- ERp60 (Endoplasmic reticulum p60)
- Sqor (Sulfide quinone oxidoreductase)
- tRNA:Thr-AGT-1-4 (transfer RNA:Threonine-AGT 1-4)
- mTor (mechanistic Target of rapamycin)
- Fign (Fidgetin)
- PolQ (DNA polymerase theta)
- Prx6c (Peroxiredoxin 6c)
- Myo31DF (Myosin 31DF)
- Nup98-96 (Nucleoporin 98-96kD)
- CG40228 (uncharacterized protein)
- lncRNA:CR45267 (long non-coding RNA:CR45267)
- Vsx1 (Visual system homeobox 1)
- cmet (CENP-meta)
- toc (toucan)
- snoRNA:Me28S-A774a (ncRNA)
- H (Hairless)
- CG34210 (uncharacterized protein)
- so (sine oculis)
- CG6961 (uncharacterized protein)
- Traf4 (TNF-receptor-associated factor 4)
- CG10466 (uncharacterized protein)
- Imp (IGF-II mRNA-binding protein)
- mRpL13 (mitochondrial ribosomal protein L13)
- TH1 (TH1)
- cana (CENP-ana)
- Hsp60A (Heat shock protein 60A)
- InR (Insulin-like receptor)
- dachs (dachs)
- CG31279 (uncharacterized protein)
- Indy (I'm not dead yet)
- CG10602 (uncharacterized protein)
- nub (nubbin)
- Arms (Ankyrin repeat-rich membrane spanning)
- CycD (Cyclin D)
- FBgn0039450
- S6KL (S6 Kinase Like)
- inaE (inactivation no afterpotential E)
- mys (myospheroid)
- CG40045 (uncharacterized protein)
- homer (homer)
- CG6051 (uncharacterized protein)
- Dap160 (Dynamin associated protein 160)
- CG13784 (uncharacterized protein)
- bi (bifid)
- mamo (maternal gene required for meiosis)
- Vsx2 (Visual system homeobox 2)
- Rrp47 (Ribosomal RNA processing 47)
- RpS3A (Ribosomal protein S3A)
- pths (porthos)
- ana3 (anastral spindle 3)
- dikar (dikar)
- GlnRS (Glutaminyl-tRNA synthetase)
- hh (hedgehog)
- grn (grain)
- Tsp42Ee (Tetraspanin 42Ee)
- CG6983 (uncharacterized protein)
- ATPsynE (ATP synthase, subunit E)
- Tsp42Ed (Tetraspanin 42Ed)
- Polr2I (RNA polymerase II subunit I)
- mew (multiple edematous wings)
- rdgBbeta (rdgBbeta)
- RpS21 (Ribosomal protein S21)
- Hcf (Host cell factor)
- Pax (Paxillin)
- CG3045 (uncharacterized protein)
- snoRNA:Me18S-A469 (ncRNA)
- Lectin-galC1 (Galactose-specific C-type lectin)
- asRNA:CR44724 (antisense RNA:CR44724)
- lncRNA:CR45363 (long non-coding RNA:CR45363)
- BORCS5 (BLOC-1 related complex subunit 5)
- Tsp47F (Tetraspanin 47F)
- lncRNA:CR44440 (long non-coding RNA:CR44440)
- RIOK2 (RIO kinase 2)
- Eip75B (Ecdysone-induced protein 75B)
- path (pathetic)
- CG1416 (uncharacterized protein)
- PlexB (Plexin B)
- Sur-8 (Sur-8)
- lncRNA:CR32027 (long non-coding RNA:CR32027)
- RNASEK (Ribonuclease kappa)
- Vha68-1 (Vacuolar H[+] ATPase 68kD subunit 1)
- SP1173 (SP1173)
- Pde8 (Phosphodiesterase 8)
- caps (capricious)
- oc (ocelliless)
- CG15739 (uncharacterized protein)
- ERR (estrogen-related receptor)
- Gug (Grunge)
- Fbxo42 (F-box protein 42)
- fs(1)h (female sterile (1) homeotic)
- sofe (sister of feo)
- Axs (Abnormal X segregation)
- CG41378 (uncharacterized protein)
- Cpr47Ee (Cuticular protein 47Ee)
- ci (cubitus interruptus)
- beta-PheRS (Phenylalanyl-tRNA synthetase, beta-subunit)
- da (daughterless)
- step (steppke)
- ari-1 (ariadne 1)
- CG6094 (uncharacterized protein)
- mthl3 (methuselah-like 3)
- snoRNA:Me28S-G3081a (ncRNA)
- kibra (kibra)
- Shrm (Shroom)
- asRNA:CR44989 (antisense RNA:CR44989)
- Gli (Gliotactin)
- CG13707 (uncharacterized protein)
- RpL38 (Ribosomal protein L38)
- Fis1 (Fission, mitochondrial 1)
- CG14990 (uncharacterized protein)
- FBgn0039959
- CG34253 (uncharacterized protein)
- asRNA:CR43957 (antisense RNA:CR43957)
- IntS3 (Integrator 3)
- mbc (myoblast city)
- CG8837 (uncharacterized protein)
- Men-b (Malic enzyme b)
- Crk (Crk oncogene)
- Rnf11 (Ring finger protein 11)
- CG14762 (uncharacterized protein)
- mir-4981 (mir-4981 stem loop)
- CG5033 (uncharacterized protein)
- CG8839 (uncharacterized protein)
- CG6425 (uncharacterized protein)
- SNF4Agamma (SNF4/AMP-activated protein kinase gamma subunit)
- CG3651 (uncharacterized protein)
- wg (wingless)
- MED21 (Mediator complex subunit 21)
- PMCA (plasma membrane calcium ATPase)
- alpha-Cat (alpha Catenin)
- Fuca (alpha-L-fucosidase)
- CG11714 (uncharacterized protein)
- dan (distal antenna)
- CG10395 (uncharacterized protein)
- eEF1alpha1 (eukaryotic translation elongation factor 1 alpha 1)
- Uhg1 (U snoRNA host gene 1)
- Fatp3 (Fatty acid transport protein 3)
- FBgn0284250
- rib (ribbon)
- Zip102B (Zinc/iron regulated transporter-related protein 102B)
- CG14464 (uncharacterized protein)
- mei-41 (meiotic 41)
- FBgn0260441
- CG3104 (uncharacterized protein)
- dve (defective proventriculus)

Factor: N (P07207)
